immunodeficiency 70
Xenopus tropicalis, Alliance of Genome Resources disease annotations

A combined T cell and B cell immunodeficiency characterized by decreased CD4+ T cells, decreased CD19+ B cells, recurrent bacterial infections, and severe cutaneous warts on the hands, feet, and face that has material basis in heterozygous mutation in the IVNS1ABP gene on chromosome 1q25.3.

Identifier: DOID:0112005
Synonyms: IMD70
Parent terms: is a autosomal dominant disease; is a combined T cell and B cell immunodeficiency
Evidence codes: IEA electronic annotation

Associated genes (1):
- ivns1abp (influenza virus NS1A binding protein): implicated via orthology, IEA based on IVNS1ABP (Hsa)
